Organism: Homo sapiens
Source: Harmonizome dataset GeneRIF Biological Term Annotations
Set type: biological term
Association: gene-biological term associations from literature-supported statements describing functions of genes
Measurement: association by literature curation

Genes (12):
BGLAP, ERBB2, HSPA5, IGFBP4, IGFBP5, IRS2, S100A6, TP53, TP63, TP73, VEGFA, VEGFC

Gene list: crosstalks
